PMC4496176-oncotarget-06-8687-s003.xls-breast Down-Regulated-00740 Riboflavin Metabolism 23
Homo sapiens, Enrichr library Rummagene signatures

Study: PMC4496176
Set type: gene sets mined from supplementary tables of open-access papers
Resource: https://rummagene.com/

Labelled down (14):
- ETV4 (ETS variant transcription factor 4)
- MAX (MYC associated transcriptional regulator X)
- RFX1 (regulatory factor X1)
- HSF1 (heat shock transcription factor 1)
- FOXP3 (forkhead box P3)
- LHX3 (LIM homeobox 3)
- MYB (MYB proto-oncogene, transcription factor)
- SMAD3 (SMAD family member 3)
- PAX9 (paired box 9)
- JUN (Jun proto-oncogene, AP-1 transcription factor subunit)
- FOXL1 (forkhead box L1)
- EGR2 (early growth response 2)
- PAX3 (paired box 3)
- EGR4 (early growth response 4)
